Organism: Candida parapsilosis CDC317
Source: Gene Ontology annotations
Aspect: biological process
Evidence codes: IEA electronic annotation

Genes annotated directly (2):
- SSK2 (mitogen-activated protein kinase kinase kinase): acts upstream of or within, IEA
- HOG1 (mitogen-activated protein kinase): acts upstream of or within, IEA

GO term: stress-activated MAPK cascade
A MAPK cascade that starts with the activation of a stress-activated MAP kinase cascade.
Identifier: GO:0051403
Synonyms: stress-activated MAPK signaling pathway; stress-activated MAPK signalling pathway; stress-activated MAPKKK cascade; stress-activated MAPKKK signaling pathway; stress-activated MAPKKK signalling pathway
Parent terms: is a MAPK cascade; is a stress-activated protein kinase signaling cascade
